# Upper respiratory tract disease

Organism: Homo sapiens
Source: Enrichr library Jensen DISEASES
Set type: genes associated with a disease
Resource: http://diseases.jensenlab.org/

Genes (13):
BRAF, CDKN2A, EGFR, FGFR3, HRAS, KRAS, MET, NFE2L2, NOTCH1, PIK3CA, PIK3CG, PTEN, TP53
